Organism: Mus musculus
Source: PathWhiz, Enrichment Map gene sets
Note: members projected from human orthologs

Genes (9):
Cars1, Cdo1, Cth, Ctns, Gclc, Gclm, Got1, Ldha, Mpst

Pathway: Cysteine Metabolism
Identifier: PW000018
